iron ion binding
Candidozyma auris, Gene Ontology annotations

Binding to an iron (Fe) ion.

Identifier: GO:0005506
Synonyms: iron binding
Parent terms: is a transition metal ion binding
Child terms with annotated genes: ferrous iron binding (2); ferric iron binding (2)
Aspect: molecular function
Evidence codes: IEA electronic annotation

Genes annotated directly: enables, IEA (63):
- CJI97_003119
- CJI97_004538
- CJI97_001382
- CJI97_003193
- B9J08_000613
- CJI97_005069
- B9J08_001525
- CJI97_001232
- B9J08_001759
- CJI97_000367
- B9J08_005308
- CJI97_004742
- B9J08_003702
- CJI97_001079
- CJI97_004225
- CJI97_005392
- B9J08_000886
- CJI97_001893
- B9J08_004885
- ERG3 (C-5 sterol desaturase)
- CJI97_003876
- CJI97_005185
- ERG11 (sterol 14-demethylase)
- B9J08_002201
- B9J08_005101
- CJI97_003777
- CJI97_000904
- B9J08_003216
- CJI97_001240
- CJI97_003535
- CJI97_001156
- B9J08_005230
- B9J08_001588
- CJI97_000175
- CJI97_000814
- CJI97_003811
- CJI97_002081
- B9J08_003121
- CJI97_001722
- B9J08_005548
- CJI97_003404
- B9J08_001515
- CJI97_002420
- B9J08_002536
- CJI97_003291
- B9J08_000813
- CJI97_002743
- B9J08_003461
- B9J08_001364
- B9J08_003047
- B9J08_004478
- CJI97_004567
- CJI97_001581
- CJI97_002721
- B9J08_001372
- CJI97_005181
- ERG25 (methylsterol monooxygenase)
- ERG5
- B9J08_002668
- B9J08_002349
- CJI97_001424
- CJI97_004973
- CJI97_001089

Further genes annotated to more specific terms (4):
CJI97_004253 B9J08_004189 CJI97_000717 B9J08_000716
